Dehydrated hereditary stomatocytosis
Homo sapiens, Orphanet rare diseases and associated genes

A rare hemolytic anemia characterized by a decreased red cell osmotic fragility due to a defect in cation permeability, resulting in red cell dehydration of variable degree, and mild to moderate compensated hemolysis. Pseudohyperkalemia (loss of potassium ions from red cells on storage at room temperature) is sometimes observed.

Identifier: ORPHA:3202
Parent terms: is a Hereditary stomatocytosis

Associated genes (3):
- KCNN4 (potassium calcium-activated channel subfamily N member 4): disease-causing germline mutation(s), PMID:26148990 PMID:26198474
- PIEZO1 (piezo type mechanosensitive ion channel component 1 (Er blood group)): disease-causing germline mutation(s) (gain of function), PMID:22529292 PMID:23695678
- SLC4A1 (solute carrier family 4 member 1 (Diego blood group)): disease-causing germline mutation(s), PMID:16227998
